PMC7642714 F8
Homo sapiens, Enrichr library PFOCR Pathways 2023

Study: PMC7642714
Set type: genes read from a pathway figure of a published paper
Resource: https://pfocr.wikipathways.org/

Genes (12):
BCL3 C2 CBLB CYLD FRY IL27 LSP1 NLK RELB RHOA SYK TH
